Organism: Homo sapiens
Source: Enrichr library Rummagene kinases
Set type: gene sets mined from supplementary tables of open-access papers
Resource: https://rummagene.com/

Genes (23):
- RFC4 (replication factor C subunit 4)
- UBR5 (ubiquitin protein ligase E3 component n-recognin 5)
- RPA3 (replication protein A3)
- TIPIN (TIMELESS interacting protein)
- RFC5 (replication factor C subunit 5)
- RPA2 (replication protein A2)
- CLSPN (claspin)
- CHEK1 (checkpoint kinase 1)
- NR4A2 (nuclear receptor subfamily 4 group A member 2)
- ATR (ATR checkpoint kinase)
- TOPBP1 (DNA topoisomerase II binding protein 1)
- RAD17 (RAD17 checkpoint clamp loader component)
- RFC3 (replication factor C subunit 3)
- RAD9A (RAD9 checkpoint clamp component A)
- HUS1 (HUS1 checkpoint clamp component)
- RPA1 (replication protein A1)
- TIMELESS (timeless circadian regulator)
- ATRIP (ATR interacting protein)
- RFC2 (replication factor C subunit 2)
- RAD1 (RAD1 checkpoint DNA exonuclease)
- MTA2 (metastasis associated 1 family member 2)
- SMARCAL1 (SNF2 related chromatin remodeling annealing helicase 1)
- RHNO1 (RAD9-HUS1-RAD1 interacting nuclear orphan 1)

Gene set: PMC6849265-13071 2019 3792 MOESM2 ESM.xlsx-Table S1 ATR signaling-ATR Signaling Proteins ATR
Study: PMC6849265
